# Noonan syndrome 2

Organism: Homo sapiens
Source: Rat Genome Database disease ontology annotations
Evidence codes: EXP inferred from experiment; IAGP association of genotype and phenotype

A Noonan syndrome characterized by hypertrophic obstructive cardiomyopathy and that has material basis in homozygous or compound heterozygous mutation in the LZTR1 gene on chromosome 22q11.

Genes annotated directly (1):
- LZTR1 (leucine zipper like post translational regulator 1): EXP from CTD; IAGP from ClinVar; IAGP from OMIM; 10 more

Identifier: DOID:0060580
Synonyms: NS2
Parent terms: is a autosomal recessive disease; is a Noonan syndrome
